carboxylic acid transmembrane transporter activity (GO:0046943)
Homo sapiens, miEAA, GO Annotations indirect mature

microRNAs (160):
hsa-miR-223-3p, hsa-miR-548m, hsa-miR-576-5p, hsa-miR-6792-5p, hsa-miR-3529-5p, hsa-miR-134-5p, hsa-miR-936, hsa-miR-3942-3p, hsa-miR-7850-5p, hsa-miR-656-3p, hsa-miR-1291, hsa-miR-548ah-3p, hsa-miR-5691, hsa-miR-495-3p, hsa-miR-188-5p, hsa-miR-4423-5p, hsa-miR-3194-3p, hsa-miR-3936, hsa-miR-3978, hsa-miR-5011-5p, hsa-miR-5003-3p, hsa-miR-339-5p, hsa-miR-6730-5p, hsa-miR-513a-5p, hsa-miR-9-3p,
hsa-miR-892c-5p, hsa-miR-4324, hsa-miR-145-5p, hsa-miR-3117-5p, hsa-miR-548j-3p, hsa-miR-7162-3p, hsa-miR-1-3p, hsa-miR-1343-3p, hsa-miR-128-3p, hsa-miR-548o-3p, hsa-miR-6504-3p, hsa-miR-1972, hsa-miR-1323, hsa-miR-4503, hsa-miR-548az-3p, hsa-miR-190a-3p, hsa-miR-484, hsa-miR-374a-5p, hsa-miR-3972, hsa-miR-548a-3p, hsa-miR-377-5p, hsa-miR-6086, hsa-miR-7154-5p, hsa-miR-1914-3p, hsa-let-7b-5p,
hsa-miR-5681a, hsa-miR-302c-5p, hsa-miR-548aj-3p, hsa-miR-1202, hsa-miR-5006-5p, hsa-miR-548e-3p, hsa-miR-3663-3p, hsa-miR-361-3p, hsa-miR-367-5p, hsa-miR-939-3p, hsa-miR-524-5p, hsa-miR-548f-3p, hsa-miR-6074, hsa-miR-5195-3p, hsa-miR-6864-3p, hsa-miR-186-5p, hsa-miR-5582-3p, hsa-miR-33a-3p, hsa-miR-924, hsa-miR-6738-5p, hsa-miR-4719, hsa-miR-7109-3p, hsa-miR-615-3p, hsa-miR-6866-3p, hsa-miR-6501-5p,
hsa-miR-8055, hsa-miR-6742-3p, hsa-miR-320a-3p, hsa-miR-124-3p, hsa-miR-33b-5p, hsa-miR-4294, hsa-miR-548am-3p, hsa-miR-425-5p, hsa-miR-4733-5p, hsa-miR-873-5p, hsa-miR-6814-5p, hsa-miR-129-5p, hsa-miR-4307, hsa-miR-7151-3p, hsa-miR-506-5p, hsa-miR-890, hsa-miR-380-5p, hsa-miR-552-5p, hsa-miR-4755-3p, hsa-miR-30d-3p, hsa-miR-199b-5p, hsa-miR-4438, hsa-miR-548x-3p, hsa-miR-3680-3p, hsa-miR-3910,
hsa-miR-34b-3p, hsa-miR-224-5p, hsa-miR-376a-2-5p, hsa-miR-431-5p, hsa-miR-508-5p, hsa-miR-6783-3p, hsa-miR-6124, hsa-miR-548ae-3p, hsa-miR-302a-5p, hsa-miR-33a-5p, hsa-miR-6852-5p, hsa-miR-5002-5p, hsa-miR-3148, hsa-miR-4650-3p, hsa-miR-125b-5p, hsa-miR-1825, hsa-miR-29b-3p, hsa-miR-548aq-3p, hsa-miR-520d-5p, hsa-miR-4451, hsa-miR-3714, hsa-miR-30e-3p, hsa-miR-9-5p, hsa-miR-21-5p, hsa-miR-29a-3p,
hsa-miR-6805-3p, hsa-miR-345-5p, hsa-miR-1267, hsa-miR-506-3p, hsa-miR-744-3p, hsa-miR-216a-3p, hsa-miR-199a-5p, hsa-miR-379-5p, hsa-miR-23b-3p, hsa-miR-491-3p, hsa-miR-5194, hsa-miR-8060, hsa-miR-3672, hsa-miR-451a, hsa-miR-3180-5p, hsa-miR-655-5p, hsa-miR-98-5p, hsa-miR-30a-3p, hsa-miR-27a-3p, hsa-miR-7-5p, hsa-miR-6815-3p, hsa-miR-605-5p, hsa-miR-6761-5p, hsa-miR-5582-5p, hsa-miR-548ar-3p,
hsa-miR-16-5p, hsa-miR-29c-3p, hsa-miR-374b-5p, hsa-miR-27b-3p, hsa-miR-376a-3p, hsa-miR-563, hsa-miR-376a-5p, hsa-miR-5100, hsa-miR-3681-3p, hsa-miR-488-3p
